Organism: Mus musculus
Source: Alliance of Genome Resources disease annotations
Evidence codes: IEA electronic annotation

Associated genes (2):
- Ccn2 (cellular communication network factor 2): marker via orthology, IEA based on Ccn2 (Rno)
- Mbl2 (mannose-binding lectin (protein C) 2): implicated via orthology, IEA based on MBL2 (Hsa)

Disease: aortic valve insufficiency
An aortic valve disease that is characterized by leaking of the aortic valve of the heart causes blood to flow in the reverse direction during ventricular diastole, from the aorta into the left ventricle.
Identifier: DOID:57
Synonyms: aortic incompetence; aortic insufficiency; Aortic Regurgitation; Aortic Valve Incompetence; aortic valve regurgitation; Corrigan's disease
Parent terms: is a aortic valve disease
